Gene group: Fibroblast growth factors (FGF)
Species: Drosophila melanogaster
Database: FlyBase gene groups
Identifier: FBgg0000966
Parent terms: subgroup of Receptor ligands (RLIG)

Members (3):
- pyr (pyramus)
- bnl (branchless)
- ths (thisbe)
